Organism: Homo sapiens
Source: Harmonizome dataset ENCODE Transcription Factor Targets (part 1 of 3)
Set type: transcription factor
Association: target gene-transcription factor associations by binding of transcription factor near transcription start site of gene
Measurement: transcription factor DNA-binding by ChIP-seq

Genes (7982):
FNBP1L, ORC6, IDH3G, CDK13, RNF19A, CCR10, PRKRIP1, GLI4, IPO4, ATP1A1, PDE7A, ERCC3, UBE2Z, CLTA, PTPMT1, VASH2, NUP58, CENPK, CCNG2, NUAK2, PERP, LGALS3BP, NFIB, ARHGAP5-AS1, NCAPD2,
E4F1, RCAN2, PPM1G, LRRC37A3, KIFAP3, LOC339874, ADNP, ZNF419, SLCO4C1, KNSTRN, TTC19, TIMM13, NUF2, E2F5, MYG1, LAP3, ZNF621, GAB1, COX11, CEP250, LOC730102, VPS72, ABHD3, MARS1, DNAJC3,
PSMC3IP, VWDE, NUP62, CHPF, SERINC5, XPNPEP3, DTYMK, CEP170, XKR6, MDM2, ZNF252P-AS1, ZNF768, GORAB, SKIDA1, FSTL4, ZNF350, PDE4A, DNAJC14, HNRNPA0, LOC100288846, NAXE, USP39, FANCA, UQCRQ, SNX4,
RPL27, STKLD1, PLAGL2, MRPS30, SFT2D2, UBE2B, SMIM3, RNF5P1, FADD, DYNLT2, TMEM64, GRWD1, FBXO10, FAM117A, TMEM38A, COX7B, EPCIP-AS1, DCP2, PSMC2, SRA1, CLOCK, SSB, DBT, MATCAP1, ZNF341,
ZNF789, KHDRBS3, BTF3L4, GMEB2, ENOPH1, MGME1, YAE1, CHST4, NOL10, UPP1, UFSP1, EXOSC2, ITPA, H3-3B, ZBED1, HSF2BP, RNF103-CHMP3, RELCH, TET1, NIT1, ERG28, EIPR1, MAPK1IP1L, LNPEP, OTULINL,
ANG, ARPC4, HMGXB3, ALDH7A1, RECQL, IGF2BP1, SRSF11, DIPK2A, TRAPPC5, OAT, COPS9, SNORA61, ABHD17B, PFDN2, SLC25A32, NOL8, MIR4523, CIROZ, BMAL2, AP3S2, MARK1, SNHG4, NOTCH1, FRS2, YDJC,
EIF3E, SNRPC, WDR54, CPSF6, YY1AP1, IBA57, HAS3, LRRC20, MLST8, PHF14, RPL23, THBS1, TRPM3, CPNE4, CREBZF, SLC39A3, NCOA7, ILF3, TPD52, MLLT10, PRKAR1A, EP400P1, MICU1, HSPA8, TMED1,
ERGIC3, FADS2, NINL, BEND3, SNORD55, ACIN1, TESMIN, TOP1, RABL6, IER5, ZKSCAN5, HMGA2, COX7A2, MAP4K4, ELMOD3, SYNRG, POLR1G, CCN2, DNAJC25, KYAT1, ZDHHC20, ETV6, ARRDC1-AS1, PTEN, SFXN1,
RPPH1, ZNF133, PDPK1, UNC50, CLCN2, VPS28, SLC37A3, DNAAF6, NHERF1, FIS1, GPX8, CHMP4A, COX20, AFF4, XRCC5, CREG1, CHRNA7, SKA3, ZNF706, PPIB, DBI, MIR93, TRAF7, CIAO1, CCDC6,
RPL13, SLC9A5, KBTBD3, RPUSD4, LRRC58, MYBL1, PALD1, EIF5, PTGFRN, ISCA2, ACBD3, PEX7, FBN3, SEPT5-GP1BB, GLMN, SNHG3, TSEN15, FLVCR1-DT, RASA2, H1-1, MRC2, LOC100507373, LAMP2, CEP57, FASN,
UROD, KCTD8, RPS6KC1, ASB13, GABARAPL1, NFKBIA, DIP2B, METTL2A, FAM222A, RBBP4, STK10, THYN1, SPC24, SHISAL2B, MED28, RAD21-AS1, GPALPP1, UBXN2B, PPP1R15A, ENGASE, DNAJC18, TMED2, TBCCD1, SLC35H1, ANKRD39,
TRMT2A, SEMA5A, TOMM70, ACTR2, DCUN1D1, ASCC3, PHTF1, PLAG1, HSD17B12, APIP, KMT2A, MIR4521, DDX11L10, SREBF1, L1TD1, PDS5A, FAM110B, AKIRIN1, CFL1P1, DNAH14, RILP, HPS1, ABCD4, BTBD2, WDFY1,
GABPB1, EPHX3, ACO2, LIG4, H1-2, RICTOR, HSPB1, RIMKLB, NUBPL, KATNIP, BAIAP3, NOL11, SYT7, FBXO21, RELT, MRTO4, ARHGEF12, DDX54, MED16, PARL, PCDH1, PIM3, KIF11, JAKMIP2, HROB,
MIR639, GNPTG, GPR63, DUT, H2AC14, IMP3, SLC26A2, FAM138E, LDHB, FBXO38, ISY1, PXYLP1, SPRING1, PMF1-BGLAP, TMEM177, PIGL, RPL37, CPT1C, HLA-E, EIF4A3, HPS5, BBS7, PAXBP1, TRIP4, CENPC,
LOC100128398, SPTY2D1, EBP, ACTL10, H3C7, ZBTB14, C21orf58, COX5A, RNPEP, ALG1, KMT2E, NRDC, CBLC, SHMT2, GTF3C6, SRP9, SHPK, ERBB3, SINHCAF, TPRA1, HBQ1, MIR4665, DYNLRB1, CALM1, BRIP1,
ATOH1, IDH3A, USP31, CYTH2, CCAR1, HTR1A, PDLIM4, PRR12, LOC389247, SAC3D1, CYBRD1, NCAPH2, H3C10, LAPTM4A, MIR1469, LINC00471, LOC100505658, BCL6, BACC1, GOT2, CNOT9, ZCCHC4, CUX1, SARAF, PMEPA1,
USP24, HTRA2, ZNF25, ZNF18, AKAP17A, ZNF770, LOC143666, ZCCHC10, HELQ, PPIF, SCYL3, LOC100130691, ARL5B, SLC2A3, PXN, TUBB1, ASCC1, EFCAB13, LHFPL2, SLC7A5P1, CCDC136, SRSF2, FOS, LOC728752, RPL36,
BANF1, PROM1, CASP6, ERN1, NUCLEOLIN, SUPT20H, RAP1GDS1, PNP, CFAP418, ZMIZ1, ARID1B, DCTN6, CTXN2, MAGED2, MZT2A, RPP38, TAF4B, SON, FAM86C1P, TOMM20, RAB32, ZNF551, ACTR3B, LRTOMT, GEMIN8,
APH1A, MICU2, PSMD7, LOC256880, CPT2, LSR, RNF141, KMT5A, LIN7A, LRRC56, TTC3, FBXL4, GLA, ITGA3, SMIM20, ZNF76, ACAA2, H2BC9, TUT1, UBXN7, FAM76A, COA7, TMEM198, SNAI3, SERINC3,
FAM133B, ATP6V0D1, SH3GL1, ZNF687, FHL3, MED22, HNRNPM, DOLK, RBPMS2, STX16, RALA, PDSS2, SLC2A4, MIR4453HG, UFL1, LINC01465, CPSF3, CCNT1, FAXC, TSN, RGP1, ODC1, RRP15, ALKBH2, PGBD1,
VPS33B, ZNF282, FLJ13224, MRPS12, KCTD2, EPHA2, TMEM74, DOCK9, ARHGAP12, PCLO, RO60, GCH1, NDST2, CAMTA1, CAPZA2, TMEM128, ROCK1P1, MIR4727, RPL18, KHK, FBXO45, ALDOC, ANKRD45, ZNF704, PKIG,
ZNF786, ZNF138, DDB2, PTPN23, AHI1-DT, CADM1, TP53I3, SOX4, SENP1, SECISBP2, WDR75, SARNP, PPP2R1B, NUDT16L1, DYRK1A, TNNT2, LRCH3, GADD45A, ZNF2, MTBP, ZCRB1, NUP153, ZNF335, TJAP1, SLC20A1,
HLCS, ZNF606, CHUK, USP33, PCDH20, C6orf132, SNAPC4, ZKSCAN2, PEMT, NEK9, TGOLN2, ST20-MTHFS, KMT2D, FBXW2, LSM5, EGR2, ZFY, LSM10, ATG3, GOLGB1, C19orf53, AXL, SNORD54, E2F7, HOOK3,
PATL1, ADD2, BCAS1, ABCB10, SUCO, OCIAD2, STX18, SUPT6H, N4BP1, MDK, RPS21, SEL1L3, MCRIP1, TEDC1, TARBP1, AASS, MYL12A, TBC1D8, IMMP1L, TARS3, HYCC1, PPHLN1, FBXW8, CHTOP, ZNF701,
LRWD1, WEE1, YWHAE, CPNE1, RTRAF, NUAK1, FOSL1, TUFM, KIF16B, EXTL3, PCOTH, CCDC124, KIF20B, RAP2B, RPL35A, CCDC87, OSTC, CHDH, TPRN, SPIN4, MAPKBP1, TRUB2, TMEM18, NBEA, RGS2,
ITSN2, YWHAH, SORD, SNHG7, R3HCC1L, ACSL3, DDX3X, YBEY, PDXK, FARP1, ZNF462, BSG, CCND3, ZWILCH, PLIN2, B3GNT2, TUBA1C, CHTF8, NRXN1, METAP2, PANK2, DDX20, RPL26L1, ZFAND2B, CKAP5,
PLPP2, THOC7, ACOX1, TNFRSF11A, MCM6, ZNF567, MRPS2, MND1, POMP, CNP, USP21, RPAP2, ING2, CLHC1, ANXA5, SNORA33, P2RY11, TMEM147, ATXN7L3B, THAP8, MAT2B, SNAP25, NMU, UBQLN2, ZNF749,
NKD1, VPS37C, PAK1IP1, PRODH, EIF4EBP3, CTC1, RAD9A, RBPJ, DBNDD1, KARS1, NOP9, HAPSTR1, RPL7, DAB1, SF3B2, MARS2, DPY19L2P3, LOC100288974, ELAC1, YAP1, ZC3H11A, SOX13, C9orf85, RHOF, ZNF681,
PCNA-AS1, ACADM, CMTR1, XKR8, GADD45G, CCDC106, IRS2, SRSF7, LCK, ATXN7, PSMA7, INAVA, ZNF442, UBE2L6, SNHG8, ADM5, KDR, LYSMD4, SLF1, KDM4B, C4orf46, COMMD6, ACTMAP, CLDND1, C4orf33,
AGO3, SEC23B, ZNF846, SLC35A2, TBK1, SKP2, GATD3, YEATS2, BORCS8, SNORD26, LOC100506083, REPS1, SLC25A12, TDRD3, SKIL, HTR5A, H2BC12, SAMD4A, TMPRSS12, ENTREP1, GPR176, BNIP3, GPR158, DNAI4, COMMD4,
LEMD2, PDIK1L, EIF6, USP18, TYSND1, DMC1, LSM6, OFD1, SAV1, MAGEF1, REXO4, MIR4647, RBM10, CBX2, MBD2, POLR3D, TECR, SMPD3, H4C11, CFDP1, PDE8A, TRIM8, XKR9, ZNF461, TNPO1,
SYVN1, ROMO1, VPS16, RAB11B, CCDC59, BAGE5, CRTAC1, DDX42, PIK3R4, PPIE, PCNX2, ARHGAP4, TRAPPC10, PMF1, TSHR, ARHGAP19-SLIT1, TMEM141, SH3GLB1, ZC3H6, SPRED2, CNOT3, APBA3, SNX22, ZNF408, SNX7,
ARF4, RNF168, DNAJA1, TAF8, TBC1D15, GTF2A2, INIP, RBM26, ATP6V1H, RNH1, XXYLT1, MOB3B, RTCA, S1PR3, PIK3IP1, STAMBPL1, SPPL2A, PMS2, MRPL37, SPRY4, LINC02872, ICMT, CENPBD1P, LOC389705, NSUN4,
SNRNP27, LRRC40, MPLKIP, THBS3, GNAI2, CEP57L1, KIF24, RBM3, LZTR1, MIR3912, MYBL2, TIGD1, WWC1, CDC42BPA, RBMXL1, PRIMA1, TPST1, TST, TSC1, UBE2W, TRMT1, USP14, ZBTB4, GNPTAB, RELB,
SEC61G, LRIG1, MEST, GPN1, SNORD35B, IFFO1, H1-0, PAK2, C12orf57, OPA3, MLEC, CLSPN, EXOSC10, PSMD5, TDP2, H2BC10, PTPN11, NME4, PIGV, ZNF146, GUSB, MIPOL1, PON2, MFSD8, MIR3158-1,
RSL24D1, MRPL57, SMARCC1, HACD3, ZNF451, MYL6B, TEX2, CERS4, METTL25, DORIP1, SLC30A6, SNORD2, LDAH, PDIA4, TIMM44, MAPT, EMBP1, PAQR4, PPAN, MAP1LC3B, ZNF761, TSR1, PPP2R2A, SURF1, LCOR,
ISOC1, SLC35F5, KNTC1, RCN1, LENG8, CNKSR3, ADH5, CHM, TMEM200C, DDX59, SYNE2, SCFD1, ITGAV, CEP78, UBE2F-SCLY, LRATD2, SMG8, RNF138P1, C1orf74, HOMER1, CCT6A2P, STX5, EIF2AK1, CCDC39, SCCPDH,
TJP2, SP3, PCBP2, FOXK2, ZFR, TRAM2, HSPD1, MYO3A, TFAP2C, CCDC43, RBM28, RTTN, ZNF20, RAB11FIP2, ZBTB25, NLN, TRIAP1, PEX16, RBM27, FBXL20, LPAR2, RMC1, OAZ2, ARHGAP11B, ZC2HC1C,
BCS1L, MIRLET7I, TCEA1, AIMP2, HMGB2, C3orf38, WDR89, ANAPC16, VAV2, RPTOR, CCNB2, THNSL1, NOP16, ZNF280C, GTF2E2, SLC16A12, TMX1, AKAP10, ARFGEF2, AGBL5, NOVA1, ABHD12, MIR1538, CCNC, GALNT10,
RBM34, NUTF2, TMEM179B, MAPK14, ADPRM, GLUL, NFS1, PWP1, RPS15A, ARNT, RNF41, SDCBP, FIGN, PPP1R13L, KDM5B, PRIMPOL, SLC35B2, RNU11, TWF1, HPCA, TBCK, XRN2, ETV3, SLC39A1, GHITM,
TPX2, ELAVL3, YTHDF3, CD24, NEMP1, PSPC1, KAT5, DKKL1, MRPL35, DPP8, H4C4, SUV39H1, EGLN2, ZNF384, ATL3, H4C9, TINCR, DIS3L, HELLS, ACTG1, RRN3, HSPG2, RECK, ERCC1, COG4,
VPS4B, SNHG32, FBXO4, ENOX2, ATP5PB, RAB5IF, TOP3B, RBMX, PCGF5, CXorf38, VWCE, TRMT13, RPL5, SPDL1, FEZ1, BAZ2B, RAB5B, ACACA, ARL2, PCNX4, ATMIN, YWHAG, FKRP, EML3, WASH2P,
PPP1CB, LOC286059, FBLIM1, GATC, MRPL20, EFCAB11, ZIC5, JMY, DMAC2, SAMSN1, TAF15, NBR1, P4HA1, RPP25L, EXOSC1, MTRFR, MIS18BP1, GULP1, DRC8, RCOR2, HNRNPUL1, MIR7-3, RNF4, FANCL, MIR1204,
SNAP47, TGIF2, SIRPA, ZIK1, GRK4, RPL3, LRPPRC, TFEB, WDR4, CCNI, PSME3, BORCS7, ACVR2B, BTD, XRCC2, CUL3, C6orf62, DEPDC1, C8orf82, WDR5B, DPH5, RUNX2, ABHD18, ARNT2, ASF1A,
NCKAP1, ROR1, KATNBL1, PPP2R3A, SVOP, GET3, ZNF582, BAX, EMC8, G2E3, PLA2G12A, MIR3945, PWP2, CDC42EP3, SLC9A1, LKAAEAR1, NFYC, VPS26C, MOB4, XPO1, ZMAT3, B9D1, ERRFI1, COL9A3, UFC1,
ZNF420, EIF2A, EDF1, ASAP3, SWT1, NELFCD, EEFSEC, TOB1, ZNF212, MPND, FERMT1, CHRAC1, SPTAN1, LRRC8A, NGRN, MCAT, TOB2P1, ALDH16A1, MRPS27, KPNA4, AGPAT1, GUK1, SLC1A5, KDM3B, IDH3B,
RIGI, SSBP3, SLC9D1, TMOD2, HCCS, PRDX2, PSMC1, AFG3L2, VCPKMT, RBM8A, PTDSS1, THAP4, MIR4651, TBPL1, NBPF1, PLS3, SNURF, ARMC1, RBBP6, RAB13, VSIG10, CAPRIN1, RNF216, MINDY4, GPR155,
GDAP1, ECD, TRMT1L, TRIM71, SDHD, EHD3, GADD45B, SEPTIN11, NETO2, CENPF, SPACA5, ECE1, FAM91A1, CIRBP-AS1, NCBP1, CDK5RAP3, ANKHD1-EIF4EBP3, GPM6B, VPS29, IGHMBP2, CENPE, SAT1, ABCB7, PSMD12, RCN2,
PAQR3, C11ORF48, CALHM6, TM9SF3, CDH1, BLTP3B, ITM2B, RABGAP1L, ZNF367, PTPRG, PANX1, PPWD1, TMEM220, MFAP3L, MTREX, FRMD6-AS1, KLF6, MRFAP1, ZMYND8, NIF3L1, MAP1B, DUS2, DDX46, TDRD7, SPATA17,
CEP63, DELE1, SLC35E1, NPC1, SNORD49A, USP6NL, CDK2AP2, PTPRK, CSNK1A1, APPL2, TBC1D7, RNU4ATAC, METRNL, ARL6IP6, SRD5A1, SNORD22, DICER1, CYREN, SRRT, PHPT1, MIX23, SKI, LANCL2, ZNF391, SCAF1,
RPS16, PCNT, GGA2, SALL1, GINS1, STXBP5, SURF6, TRDMT1, LIN54, EIF1AD, PRDM15, ZDHHC16, CBX5, ZNF827, ZNF23, TUT7, CNTLN, SNORA25, PANK3, LPCAT4, MORC3, IDH2, SUGP1, MEF2A, SLC2A1,
PPTC7, ALS2, CCDC169-SOHLH2, PRKAG1, GALNT11, TNPO3, PLBD1, CPSF1, FUT8, RAD9B, MRS2, TFAM, TOMM34, RLF, PRMT5, RALGDS, RAD23B, GPRIN1, DHFR2, RPL36A-HNRNPH2, MKRN2, LRRCC1, TAF2, RCC2, THY1,
WDFY3-AS2, ZNF263, CTNS, ZC3H7B, UBE2T, PJA2, ZNF227, GOLGA2, MRPS9, ZNF431, TCP11L1, PSAT1, ITCH, SNORD52, SPAG5-AS1, TXNDC15, CEP120, ARHGEF9, TNFRSF1B, CHCHD2, ZNF114, SCRIB, STAT3, VWA8, CLMP,
USF1, COPS7A, NAPA, MIR3615, TEX14, CNOT12, TRIM33, PINX1, PGGT1B, CAP2, LRP10, DIP2A, ANKRD18A, FARSA, BNIP1, GPATCH3, GBA1LP, KCNT2, NPLOC4, DTX4, ARHGEF2, SNORD31, GTF2H1, FARS2, LARP1B,
PBLD, CSTB, LOC100132356, SLC6A15, THOC1, IFT22, JPT1, PTPN14, SPATS2, POLR3C, FAM76B, EXD3, CLASP1, CEMIP2, ZNF542P, DSC2, EGR3, ARF1, LLPH, ZNF266, SHLD2, DUS3L, VAMP2, LIG1, SNORA84,
CIBAR1-DT, C6orf120, PEX2, TBC1D19, HESX1, ANKRD13D, KAT8, FDX1, EIF2S3, ELOC, ECE2, UNC119, BPHL, FZD4, ATG101, HSCB, GCN1, DNAJB12, ZFR2, RAF1, UBR3, IFT52, RBAK-RBAKDN, BOP1, HMCN1,
MTERF4, CTNND1, PPP1R37, ADGRF3, ANKRD40, SDE2, NKTR, PUM1, STRADB, SLC4A1AP, LZTS3, IZUMO4, TBC1D14, SLC33A1, PIN1, NUDCD2, MAP7, RAB3A, GRHL2, ACTR8, LGR4, LCMT2, ZNF410, LOC374443, DMAC2L,
PRPF6, C1QBP, SPAG7, GTF2A1, TSLIG3B, S1PR2, TMEM87A, IVNS1ABP, MIR659, EZH2, PEBP1, SERP1, MSRB1, MIR4738, XYLT2, DOCK1, TMEM183BP, PPP5C, ASPSCR1, MTMR9, MPHOSPH6, NOTCH2, CTPS2, UBQLN1, C5orf34,
MAP4, MPPE1, H4C3, ENPP1, CDR2L, HIBCH, H2BC15, CDK2, ZFP1, OPCML, NACC1, PIK3R3, SUGT1P3, ELF3, ZC3H10, C1QTNF6, CORO6, ZNF639, ZNF512, ZNF513, ZNF677, EPM2A, ASAH2B, SH3YL1, DNMT3A,
RBM22, RETREG3, CELF4, COPS6, C17orf75, SF3A2, BLOC1S6, CNKSR1, GTPBP4, DNAJC25-GNG10, INTS8, JAK2, ETFDH, OTUD7B, RUNDC1, CREM, DNAJA3, GATD1, GJA10, MBD6, CKB, QPCTL, FGFR1OP2, GCSH, MB21D2,
PRP4K, UNC119B, MIDN, BMP2K, CD59, MAP2K2, MCM3AP, SLC35F1, ZMYM4, TIMM50, IDE, LMF2, TMEM242, TCN2, CAPZB, SNORA67, FNBP4, KITLG, CARHSP1, FAU, MIR141, UBE2H, TFCP2, CNN2, IMPACT,
BAG3, EXD1, RIOX1, PPFIA3, EXOG, UBE2A, MIR636, CCDC66, PSMD11, CUL7, COQ10A, MRPS35, DYDC2, N4BP2, SNORD44, PIK3R1, CPEB4, XRN1, DNAJC9-AS1, ORAI1, DNAAF2, PHC3, ZNF254, STEAP2, INTS4,
CHD9, MYCNOS, SPMIP8, ZNF668, ZNF326, NMRK1, POGLUT3, ALKBH3, DOCK6, MIR302D, KLF7, TNNC1, KLF13, ASIC2, ZNF346, CD63, ATP5PF, ANKRD18B, KIFBP, RNF175, UTY, MRPL36, GALK2, MIR3651, FDFT1,
DPH3, RAB3GAP1, NDUFA6, NBEAL2, RPL26, TSPAN31, KAT6B, SLC25A6, SYT1, EPB41L2, CREB3, LOC100268168, U2AF2, TADA2B, CBLN3, C1orf53, KLHDC1, ACAP2, IMPDH2, RHOBTB3, MTX1, CFAP97D1, OGA, MTMR14, ZNF493,
RPS12, CHST11, DDX51, KANSL2, GLRX2, MED21, DPPA4, ZNF764, EEF1E1-BLOC1S5, C18orf32, RAB7A, BMS1, BBIP1, CLIC4, FAM111A, RPL6, STARD5, PLEKHO2, COXFA4, GPR160, CHRNB2, FOXJ3, ENOSF1, GNG5, ST18,
MIR4530, TCF12, PLK1, ASNS, SLC39A14, RBM15, BTBD19, PLEKHH3, ZNF507, MYO1D, HNRNPH1, OGT, AATF, YPEL3, GGCT, IL17RD, LOC100131496, UBR5, ZNF195, GRB2, VCL, BFAR, MIR760, CACFD1, SKP1,
KDELR2, PSMD1, RYR2, TMEM50B, CEP68, LINC00052, SYNJ1, SCO1, DDIAS, SOS1, TRIM28, MAPRE1, AGFG2, DGLUCY, SDHAF2, RYK, PDPR, REXO2, SSR4, FOXN2, METTL26, ETV1, SYCE2, PELP1, UGP2,
ACTRT3, RABEPK, BTBD7, CBS, MIR4466, NANP, OSTF1, SNORA44, DNLZ, TMEM14C, USP13, RCHY1, PRDM8, MRPS11, WDR91, ILK, CDT1, IMMT, SH3RF1, ZNF726, ILF2, FGD6, SNORD68, ALDH4A1, KLF12,
POMK, IQCB1, MYEF2, VLDLR, H4C2, RAD21, STAG2, CHP1, SNX17, ALKBH4, CASP8AP2, RNU12, PLPBP, SLC14A2, MATR3, CHRNA5, POLA1, BCL7B, GTF2I, CERS6, PPP1R15B, GGNBP2, BPGM, SPART-AS1, TRMT112,
LEO1, ZNF207, N4BP3, SLC33A2, MIA3, GTPBP2, PSMB6, DHRS12, PRSS12, FAHD2A, KCTD5, SYNCRIP, KBTBD2, ZNF598, KRAS, BICD2, YTHDC2, SERTAD2, NUP42, MIR933, TTC4, KDM5C, RASL11A, NDUFA10, OSBPL10,
C1orf220, SMIM14, TMEM259, RAPGEF6, CTSV, SNORA48, CASC3, ZNF277, TMEM121B, BZW1, EIF4G3, INTS12, PDAP1, CPNE9, P3H2, GPR68, PTBP3, TMEM79, KIF21A, WWC2, LOC100499484, ADHFE1, SAP130, SSBP1, RGS6,
C19orf25, CSMD2, ETV2, RUFY1, SLC38A2, CASP3, PHAX, ATR, PTPN6, RPP40, SNORD30, ZNF564, TTI2, MAF1, SNORD47, ZNF573, DGUOK, CRABP1, PCTP, MFAP1, SLC2A4RG, ZNRF2P1, FBXO30, CDC42EP4, MIR3917,
PLEKHM3, SLC35E2A, PSMD9, MDH1, ARPP19, STK11IP, ABHD5, CCDC82, CHST2, XRCC6, MYCL, GTSF1, FRA10AC1, CSNK1D, ZNF35, SNORA68, ZNF561, TJP1, KGD4, HRAS, ANKIB1, SLC44A1, SRSF5, ACTR3, ZNF497,
KCNMB4, C21orf91, MEX3D, USP36, CTCF, MKRN1, ANXA1, SLC10A7, RPF1, FLVCR1, RANBP17, FBXO5, UBALD2, SUZ12P1, PLAA, TOMM7, QSER1, ACBD7, SMIM26, TMEM131L, VMAC, VPS35, TSPAN2, LINGO1, MTF1,
ACTN1, CDC37L1, OCIAD1, ADAM17, HYPK, PELI1, SLC15A4, LBR, NDUFAF8, EID1, MANBAL, ADGRB3, THEMIS2, PGRMC1, ZNF337, GTF3C3, DNAJC30, FOXRED1, SLC25A4, CDKN1B, CHCHD7, DENND10P1, SLC25A13, TXNDC11, SNORA81,
XIST, GABRB3, GARRE1, HMOX2, FKBP11, SEC24A, POU2F2, SLC66A3, SNRPD1, XTBD1, ESF1, DRC4, UBXN1, TM7SF2, UBC, ATP8B1, UBE2Q1, MKKS, HIGD1A, SDF4, FNDC3B, CENPB, DNMT3B, PENK, TMEM181,
ZNF565, ZNF619, SNORD110, RPS3A, C2orf69, ING1, HMGN1, KBTBD7, MANF, SIRT3, C11orf65, BST2, IRX3, RP9P, AFMID, WBP2, FGF14-IT1, KCMF1, POLR3G, ACER2, BCL2L1, MIF, MCL1, EPS15, VAMP1,
STRN3, DHRS4, TTLL5, MPC1, IQCH, SMCHD1, ACLY, HADH, RBM4B, PYGB, TMX4, PGBD2, H1-10, SLAIN1, ETNK1, RWDD1, TIMP2, MTHFD1, MED26, JUP, DNAJB9, PPM1D, SETD1B, ZP3, TNKS2,
CTBP1-DT, XPO6, ATG4D, STMN3, RREB1, NRP2, ASPM, PDSS1, SPAG5, ESR2, CHMP6, RAB8B, PTS, RPS10, TXN2, PCCA, EIF4EBP1, TICRR, ALG10, STK40, PHTF2, SLC20A2, RASSF3, SREK1, ZNF197,
SH3BP5L, MED18, ISY1-RAB43, ARL2-SNX15, RALY, UBL7, GOLGA3, DBF4, ZFP41, WDR18, USP38, TMEM258, CCDC137, EAF2, ZNF486, PCED1A, CLPTM1, MYO9B, AAMDC, MAP3K7, EIF4A2, UBR1, PRPS1, DCAF10, ZFAS1,
RASSF10, SLC29A2, ARID4A, RESF1, APBB2, CLTC, TEN1, CATSPER2P1, POLR1C, TNRC6A, OXCT1, CHFR, LOC729970, USP1, SUGCT, KPNA2, ZNF354B, RBM26-AS1, DHX36, PSMB7, SLC36A4, RAP1B, AEN, ZKSCAN7, EP400,
RRS1, CDCA5, DRD1, GTF2F2, TSSK6, HAGHL, LDLR, AP2S1, LAD1, RBMS1, RNF115, LEPROT, GALNT17, MBTPS1, MIR3189, RPS5, HACD2, CIPC, DYDC1, LIN7C, ZSWIM6, MIR4756, PTER, CCDC14, KDM8,
RPL31, FREM2, SNRK, DGCR2, UTP4, PPP1R2, FGF2, CPAP, TMEM263, ANO2, PARK7, GGA1, BARHL1, NAA38, PRPF19, PRRC2C, DNAJC8, AOPEP, UIMC1, MNT, CYP2R1, ZNF574, ZNF148, DDX24, FHOD1,
MST1, SACK1A, STX16-NPEPL1, COA5, CERS5, RNPS1, ATP13A1, GET4, NRBP1, BBS1, RNF125, STAM2, SRRM1, ZNF433, SEC14L2, MED4, SOAT1, TMEM126B, ASAP2, TATDN1, MIR4750, STK16, FOXD2, SACK1D, RPL13AP5,
ZNF32, SNX5, IWS1, OPN3, AGMAT, SMARCA1, TIMCC, REEP3, SNORD28, NOD1, TMEM42, PLEKHG4, NTAQ1, SNORA21, SDHAF3, SNORD34, CLPX, KCTD15, USP8, IER5L, NOCT, AXIN2, TMEM69, PIGO, MTIF2,
TBCC, TSPAN32, PBX1, HSPA6, ANGEL2, DNAI7, KLHDC2, PRELID3A, ERI2, CWF19L1, BLVRB, MRPL22, MOCS3, ARHGEF26-AS1, HSPA4L, MEX3B, ITPKC, MIS18A, PLTP, WASF2, MTHFD2L, CBX3P2, H2BC20P, FANCF, NUMB,
MOB3A, C12orf43, MESD, LINC01816, ATP5MC2, SCG5, PIAS2, TPI1, TEN1-CDK3, RPL39L, DTWD1, C7orf25, BHLHE40, FAM8A1, HS6ST1, TMTC4, ZSCAN12, ZNF837, HACD1, TRIP12, OTUB1, CAPS2, ZNF665, VRK2, ITFG1,
UBE2Q2P1, NRADDP, VPS25, ZNF526, EIF2B1, UBTD2, MAPK7, LLGL2, NUB1, LTAP1, PELI2, TOPBP1, TMEM102, PMEL, GLB1L3, CTU2, TMEM167A, CASD1, MIR200C, NMRAL1, MYCBPAP, RANBP9, TRUB1, ZC3H13, SRD5A3,
FUT9, KCNH1, HMG20A, HNRNPC, LNP1, WDR27, BEX1, RP9, PGLYRP1, HNRNPA2B1, CHKB-CPT1B, SNRPD3, ZBTB37, NASP, DENND10, TNFRSF11B, STRADA, UBR7, CIAPIN1, HECTD1, C14orf132, ZNF7, CLDN23, ATIC, MIEF2,
GRTP1, LOC644145, MYCN, RPS25, TLCD4-RWDD3, VANGL2, SREK1IP1, VTI1A, PHF21B, NEMF, WASHC5, MTMR10, LEMD3, MRPL49, LINC00265, MEX3C, COQ4, G3BP2, YJU2, FZD7, ZNF257, LPCAT3, TCF7L2, CYRIB, EYA1,
ATG16L1, SETD4, SUPT3H, PRKCI, THOP1, ZNF90, LYPLA1, ENY2, SCRT1, UBE2R2, LIPA, CCNL2, NTMT1, NSUN7, HMGA1, MAPKAPK5-AS1, PCOLCE2, KATNB1, CCT3, RARS2, SERPING1, TAF10, PVT1, B4GALT6, NDOR1,
PTGER4, STAG3L4, BOD1L1, PIGN, MIR21, VPS26A, KHDC4, DPEP3, ZNF136, PCDHB2, HNRNPH2, ACVR2A, BAG5, ABI1, SNX27, DCP1A, ACAD9, ATP5MF, RAD17, ICE1, NNAT, NOP14-AS1, TOMM22, MIR4638, ADO,
ANXA3, METTL9, UBE2V2, NIPSNAP1, GLT8D1, IRAG1-AS1, ARSB, TCERG1, MSH4, LYSMD2, GTPBP8, EPB41L4A-AS1, UBE2Q2, ATP1B2, HTT, STARD7, RHBDD1, SPA17, HNRNPAB, ATP6V0B, RANBP1, PABIR1, TVP23B, GSTP1, ITGB3BP,
PMPCA, ATP5IF1, LRRC75B, CHGB, FN3K, MAP1S, ATXN7L2, EMC2, WSCD2, POLG, SLCO1A2, RNF157, TRAF4, GUSBP4, SLC25A40, COPS7B, TOMM6, UBA6, TTC31, PDK1, RPIA, KLHL2, GIPC2, ISOC2, DPM2,
MEAF6, LYRM4, DDX39B, ZMAT1, GPN3, MBTD1, WASL, SESN1, SNORD100, TTC8, EEF1D, BCAP29, TCAF1, MIR423, RHNO1, AGAP11, TOB2, SLC6A5, RRBP1, WDR83OS, ZNF800, TMEM17, COQ5, GTF3C2, TMEM203,
CBL, C1orf52, ZYG11B, CKAP2, PUF60, YY1, YRDC, SDC1, RPS7, RBBP5, HTATSF1, MAP3K6, ZNF430, KDM1B, TSPYL3, CDK11A, ZNFX1, SLC30A9, PHB2, NPTX2, ZFAND3, PUS7, ATP6V1G1, PDF, GXYLT1,
PRDX3, CSNK1G3, NDEL1, POLR2J4, ZSCAN29, ANKRD11, H2BC5, PTP4A1, ADCYAP1, HERPUD2, PLCB4, APOOL, EEF1E1, DHRS1, CDNF, MTAP, CLDN6, WDR1, BBLN, DRG1, TRIB1, GUSBP1, FKBP1B, TAB1, MAD2L2,
SDHAF4, NALF1, JADE2, RPL13A, FAM20A, MIER2, KICS2, INTS13, NFKBIL1, CDIPT, SLX9, MIR1539, UBTF, LRPAP1, TUBB4B, FKBP8, SMC3, GNB1, SLC49A3, FCSK, METTL14, METTL23, SETD3, CYB5R3, DSTYK,
BRCA1, CORO1C, IDS, HNRNPL, NIPSNAP3B, MIOS, POLR2L, TSNAXIP1, ZNF319, KRT19, SMIM13, ADAM9, RABEP1, KIF1B, CEP192, REX1BD, VSNL1, EBPL, RNASEH2A, PCDH8, C1D, PNRC2, CHST8, COX4I1, LINC00466,
ATG14, CRYZL1, POLE, EIF1B, RAB30, SNX16, PAIP2, SIRAL1, PCBP1-AS1, SLC35A3, IKZF2, CHMP2B, ZNF791, XRRA1, VBP1, KLF3, DRG2, TUFT1, OLA1, GNL3, FNDC3A, KIF18A, ATAD1, USP45, EPHA4,
STAG1, ZNF271P, SDC4, PIK3R5, SPIN1, UBFD1, NFATC3, CFAP210, RBM4, PKIA, MBLAC1, CMTM3, TAGLN2, SOD1, CARM1, PRDM14, ZBTB26, GTF3C4, RNPC3, IFFO2, TRIM25, DESI2, PAPOLG, CLN5, RNF213,
RHOT2, H4C1, SEPHS1, SENP3, HARBI1, PEDS1, WDR53, ACAD8, ZNF30, GSTZ1, APRT, CSTF2T, JMJD6, HPDL, DEDD, TMEFF1, PRPF38B, CYYR1, ST3GAL3, KBTBD4, GFER, RPAIN, FBXO36, CD55, NPAT,
UNG, CLCN3, LIN9, ASL, HEXIM1, XPO7, API5, ATP5F1B, RNF122, MMP17, MAEA, SLC25A44, H2BC26, SHF, PLOD2, NOM1, TNFRSF10B, TP53BP2, ARHGEF11, MSRB2, ETV4, FAM3C, PPRC1, ST20, HINT3,
SNX3, ING3, FLJ37035, TXLNA, ABL2, SWI5, CAPZA1, GPBP1L1, SNORD75, MAU2, HSP90AA1, ZCCHC17, RAB33B, PSD3, NECTIN2, FZD5, NCOA5, EIF2AK3, RND2, METTL8, PEPD, NFE2L1, MED17, IGF1R, CEP44,
RPS4Y1, PRRT2, ZC3H18, ZNF552, CAMKK2, CEMIP, SBDSP1, DDAH2, ETF1, JMJD4, CAMSAP2, TPBG, BTAF1, ADPRS, TPR, LTO1, VCP, CEP72, SNORA17A, EEF2KMT, DNPH1, CENPI, TRAPPC4, CENPP, SNORA10,
UBR4, FSAF1, ITPRIPL1, ALG3, SNAPC1, GYS1, TES, VDR, RNF216P1, INTU, KIAA0825, LOC100507217, COX5B, C2CD5, RNASEH1, ALG11, FAM227B, DDX5, CEBPA, CLN8, RPL36A, DNAJC9, SYT6, NRN1L, LATS1,
RAB21, CFAP68, RBM39, RMND1, LOC100288748, ZNF655, NAP1L1, GUSBP11, H2BC1, EID2, GTF2H3, CDC6, SNORA17B, PTMS, GNA13, RBIS, ATF7IP, MTHFSD, SNAPC5, ENAH, ZNF92, DNAJC13, SNORD1C, SERTAD3, RSBN1L

Gene set: TAF7
TAF7 RNA polymerase II, TATA box binding protein (TBP)-associated factor, 55kDa. The intronless gene for this transcription coactivator is located between the protocadherin beta and gamma gene clusters on chromosome 5. The protein encoded by this gene is a component of the TFIID protein complex, a complex which binds to the TATA box in class II promoters and recruits RNA polymerase II and other factors. This particular subunit interacts with the largest TFIID subunit, as well as multiple transcription activators. The protein is required for transcription by promoters targeted by RNA polymerase II. [provided by RefSeq, Jul 2008] (NCBI Entrez Gene Database, 6879)
Link: http://www.ncbi.nlm.nih.gov/gene/6879
